microRNA: hsa-miR-668-3p
Species: Homo sapiens
Database: DIANA-TarBase v9

Targets supported by HITS-CLIP (73):
- ABR (ABR activator of RhoGEF and GTPase)
- ACACA (acetyl-CoA carboxylase alpha)
- AEBP1 (AE binding protein 1)
- ALS2 (alsin Rho guanine nucleotide exchange factor ALS2)
- ARID1A (AT-rich interaction domain 1A)
- ARL6 (ARF like GTPase 6)
- ARRB2 (arrestin beta 2)
- ATP1A1 (ATPase Na+/K+ transporting subunit alpha 1)
- BTBD3 (BTB domain containing 3)
- BTBD9 (BTB domain containing 9)
- CANX (calnexin)
- CHMP1B (charged multivesicular body protein 1B)
- CNTNAP2 (contactin associated protein 2)
- COPS2 (COP9 signalosome subunit 2)
- CREB1 (cAMP responsive element binding protein 1)
- DNAJC13 (DnaJ heat shock protein family (Hsp40) member C13)
- DNAJC16 (DnaJ heat shock protein family (Hsp40) member C16)
- DOK4 (docking protein 4)
- DZIP3 (DAZ interacting zinc finger protein 3)
- EMSY (EMSY transcriptional repressor, BRCA2 interacting)
- ENSG00000285708
- EPHA7 (EPH receptor A7)
- ERC1 (ELKS/RAB6-interacting/CAST family member 1)
- FOXP1 (forkhead box P1)
- GNPTAB (N-acetylglucosamine-1-phosphate transferase subunits alpha and beta)
- GTPBP1 (GTP binding protein 1)
- HECTD1 (HECT domain E3 ubiquitin protein ligase 1)
- HEPH (hephaestin)
- HERC1 (HECT and RLD domain containing E3 ubiquitin protein ligase family member 1)
- HTT (huntingtin)
- IARS1 (isoleucyl-tRNA synthetase 1)
- ITM2C (integral membrane protein 2C)
- KCNC2 (potassium voltage-gated channel subfamily C member 2)
- KDM2B (lysine demethylase 2B)
- KDM5A (lysine demethylase 5A)
- KIF1B (kinesin family member 1B)
- LIFR (LIF receptor subunit alpha)
- LMLN (leishmanolysin like peptidase)
- LRRC7 (leucine rich repeat containing 7)
- LSM14A (LSM14A mRNA processing body assembly factor)
- MBD5 (methyl-CpG binding domain protein 5)
- MCC (MCC regulator of Wnt signaling pathway)
- MED15 (mediator complex subunit 15)
- MOG (myelin oligodendrocyte glycoprotein)
- NFXL1 (nuclear transcription factor, X-box binding like 1)
- NOL4 (nucleolar protein 4)
- PDE8A (phosphodiesterase 8A)
- PDIA6 (protein disulfide isomerase family A member 6)
- PIK3C3 (phosphatidylinositol 3-kinase catalytic subunit type 3)
- PLRG1 (pleiotropic regulator 1)
- PRKAR2B (protein kinase cAMP-dependent type II regulatory subunit beta)
- PTPRO (protein tyrosine phosphatase receptor type O)
- RAB1A (RAB1A, member RAS oncogene family)
- RAB3GAP1 (RAB3 GTPase activating protein catalytic subunit 1)
- RABGAP1L (RAB GTPase activating protein 1 like)
- RBM10 (RNA binding motif protein 10)
- RGS6 (regulator of G protein signaling 6)
- SALL1 (spalt like transcription factor 1)
- SCAMP1 (secretory carrier membrane protein 1)
- SEMA4F (ssemaphorin 4F)
- SMAD1 (SMAD family member 1)
- SORBS2 (sorbin and SH3 domain containing 2)
- SPIN1 (spindlin 1)
- SYNJ2 (synaptojanin 2)
- TCF4 (transcription factor 4)
- TIAM2 (TIAM Rac1 associated GEF 2)
- TMEM160 (transmembrane protein 160)
- TRAPPC10 (trafficking protein particle complex subunit 10)
- TTC3 (tetratricopeptide repeat domain 3)
- USP47 (ubiquitin specific peptidase 47)
- VPS11 (VPS11 core subunit of CORVET and HOPS complexes)
- YME1L1 (YME1 like 1 ATPase)
- ZFC3H1 (zinc finger C3H1-type containing)
